Organism: Drosophila melanogaster
Source: FlyBase gene groups

Members (5):
CG43345, Gen, Pld3, Snm1, tos

Gene group: 5'-3' dna exonucleases (5-3-XDNASE)
Identifier: FBgg0001468
Parent terms: subgroup of Dna exonucleases (XDNASE)
